Organism: Homo sapiens
Source: miEAA, TransmiR Transcription factors precursor

microRNAs (11):
- hsa-let-7a-2
- hsa-mir-100
- hsa-mir-10526
- hsa-mir-12136
- hsa-mir-122
- hsa-mir-125b-1
- hsa-mir-144
- hsa-mir-29a
- hsa-mir-34a
- hsa-mir-451a
- hsa-mir-5187

microRNA set: NR1H4
